Organism: Macaca mulatta
Source: Gene Ontology annotations
Aspect: biological process
Evidence codes: IEA electronic annotation

Genes annotated directly (2):
- MUL1 (mitochondrial E3 ubiquitin protein ligase 1): involved in, IEA
- TMEM102 (transmembrane protein 102): involved in, IEA

Further genes annotated to more specific terms (10):
ACAA2, BOK, GSK3B, HIP1R, LOC106994967, LOC114669858, LOC713693, LRRK2, SLC35F6, ZNF205

GO term: regulation of mitochondrial outer membrane permeabilization involved in apoptotic signaling pathway
Any process that modulates the frequency, rate or extent of mitochondrial outer membrane permeabilization involved in apoptotic signaling pathway.
Identifier: GO:1901028
Synonyms: regulation of MOMP
Parent terms: is a regulation of mitochondrion organization; is a regulation of mitochondrial membrane permeability; is a regulation of transport
Regulates: regulates mitochondrial outer membrane permeabilization
Child terms with annotated genes: negative regulation of mitochondrial outer membrane permeabilization involved in apoptotic signaling pathway (6); positive regulation of mitochondrial outer membrane permeabilization involved in apoptotic signaling pathway (5)
